# glycerol-2-phosphatase activity

Organism: Bos taurus
Source: Gene Ontology annotations
Aspect: molecular function
Evidence codes: IEA electronic annotation; ISS sequence or structural similarity

Catalysis of the reaction: glycerol 2-phosphate + H2O = glycerol + phosphate.

Genes annotated directly (1):
- IMPA1 (inositol monophosphatase 1): enables, ISS; IEA

Identifier: GO:0047954
Parent terms: is a phosphatase activity
